Organism: Mus musculus
Source: Enrichr library miRTarBase 2017
Set type: experimentally supported targets of a microRNA
Resource: http://mirtarbase.mbc.nctu.edu.tw/

Genes (9):
- Chst15 (carbohydrate sulfotransferase 15)
- Dhx8 (DEAH-box helicase 8)
- Fhip2b (FHF complex subunit HOOK interacting protein 2B)
- Hlcs (holocarboxylase synthetase (biotin- [propriony-Coenzyme A-carboxylase (ATP-hydrolysing)] ligase))
- Ndor1 (NADPH dependent diflavin oxidoreductase 1)
- Nus1 (NUS1 dehydrodolichyl diphosphate synthase subunit)
- Ppp6r1 (protein phosphatase 6, regulatory subunit 1)
- Sema3e (sema domain, immunoglobulin domain (Ig), short basic domain, secreted, (semaphorin) 3E)
- Zdhhc24 (zinc finger, DHHC domain containing 24)

Gene set: mmu-miR-3104-3p
